Organism: Homo sapiens
Source: singleCellBase
Tissue: Blood

Markers, PMID 31697810 (1):
CD34

Cell type: Mpps, Blood
Papers: Single-cell analysis of bone marrow_derived CD341 cells from children with sickle cell disease and thalassemia
